Organism: Drosophila melanogaster
Source: Gene Ontology annotations
Aspect: biological process
Evidence codes: IBA biological aspect of ancestor; IDA direct assay; IEA electronic annotation; IMP mutant phenotype; ISS sequence or structural similarity

Genes annotated directly (4):
- Ankle2 (Ankle2): acts upstream of or within, IMP PMID:31735666 | involved in, IEA
- CG42383 (uncharacterized protein): involved in, ISS
- Ote (Otefin): involved in, IDA PMID:9199347
- p47 (p47): involved in, IMP PMID:11782408

Genes annotated directly: involved in, IBA (4):
- MAN1 (MAN1)
- shrb (shrub)
- Vps20 (Vacuolar protein sorting 20)
- Vps60 (Vacuolar protein sorting 60)

Further genes annotated to more specific terms (2):
- CG5498 (uncharacterized protein)
- Lam (Lamin)

GO term: nuclear membrane reassembly
The reformation of the nuclear membranes following their breakdown in the context of a normal process.
Identifier: GO:0031468
Parent terms: is a membrane assembly; is a nuclear membrane organization
Child terms with annotated genes: mitotic nuclear membrane reassembly (3)
